Organism: Homo sapiens
Source: DIANA-TarBase v9 (part 2 of 3)

Targets supported by HITS-CLIP, continued:
UBE2L6, FAM91A1, GFPT2, ADRA2A, NOTCH3, FAM162A, COPG2, EDC3, NUDT16L1, ZNF555, PAQR8, BCLAF3, ZC3H4, CCDC138, MYO1D, METTL9, HPS5, PRKAA1, KCNN3, SORBS1, UBLCP1, MYG1, ATRAID, RTN1, GDPD1,
SDC2, EPB41L5, SLC38A9, SLITRK2, EID1, CH25H, PRKCI, MYCBP, PDZD2, NTRK2, KIAA1549L, PCDHA4, NRXN3, LRP10, ZMYND11, ID4, SLC6A4, RUSC1, PCDHB3, GABRA5, ZNF454, PCDHGB3, ENSG00000258465, FAABTP, EPDR1,
C5orf24, MAP3K3, DUSP19, INTS5, SLC25A20, MBNL2, IL34, SEPTIN4, NHLRC2, CWC25, CHRNB2, ELP4, RNF24, BCAT2, FAM111B, MBTPS2, TTC27, TTC29, PCDHGB1, CCS, CENPP, GOPC, SCG5, TMEM87A, CRLS1,
MARS2, PDCD6-AHRR, SMARCA1, CMTM3, FBXO36, FBXL17, VAMP1, ARNT2, MAN2A1, A2M, NIM1K, SLC1A3, RANGRF, PEX5L, RPTOR, NIPA1, ARF1, ZBTB16, PPP2R2D, TIA1, HSDL1, BHMT, MED12, DSTN, PCDHGC4,
MAEA, PPP1R9B, GPKOW, PDPK1, CACNA2D2, LRRC28, TRNT1, TRIM24, PLCB1, PKD1, INA, OXCT1, GDI1, GPR37L1, SLC25A42, NDRG1, TPCN1, B3GNT2, ZNF831, ENSG00000260861, PDRG1, MXI1, CITED2, NEK7, MPST,
B3GALT2, GFRA1, ZDHHC4, ABCA10, IGFBP7, CPNE1, ASAP3, SERINC2, FCHO1, UHRF2, GNB4, KIDINS220, ARHGAP20, SCAMP4, APLNR, TMEM50B, TNFRSF1B, ITCH, DUSP14, DPH3, LOC122539214, CARTPT, ZMIZ1, LONRF1, RBP4,
SIRT2, PRAF2, ATG4B, AMER1, ARHGAP23, SCD5, FNIP1, TARBP1, WDR48, CNKSR3, RBM15B, SLC26A2, GTF2H5, MPPED2, SVOP, CFAP44, CERCAM, TSPAN14, GUCY1A2, CPSF2, CADM3, CSNK2A2, UBA6, ZNF354A, SPAG16,
SLC35A5, TNFRSF11B, APTX, ACSL5, DEDD, PALS1, SLC6A17, DUSP16, ZNF585B, PTPN14, NOP56, PPP1R9A, HEXIM1, GLCCI1, NLGN2, SLC9A1, EFR3A, PLXDC2, ENSG00000254553, VPS33A, IFT88, ENSG00000273734, CTSZ, OR2M3, TOP2B,
CISD2, HID1, ENSG00000266086, BAIAP3, BBS7, PAN3, NR2C2AP, EFS, PPM1H, BAG3, SNX2, LENG1, VRK1, TBC1D9B, TMEM240, ENSG00000276087, CTTNBP2NL, USP21, TNR, DTWD1, MYBL1, PSEN1, PIK3R2, KCNH7, ENSG00000255508,
KLF4, NUDT4B, GJB1, EVI5L, BLVRA, MATCAP1, THUMPD3, PRPF40A, XPR1, UNC13C, GPR88, CISD3, CHMP4B, MYRIP, SYNJ1, TOX2, PCDH11Y, SLC41A3, PLEKHG1, GAD1, BRCA2, FGFR4, IGF2R, RASGEF1A, ENSG00000285238,
ADAMTSL1, TRIQK, TMEM234, PARD3, MCM3AP, PWWP3A, SEMA3E, RABL6, TRIM3, YTHDF2, RMP64, FER, TBC1D32, ATP6V1G2-DDX39B, RIMS2, INTS6, DOP1A, GPX7, WDFY1, EPAS1, CLSTN3, PDXK, SNRNP27, VMP1, TNFRSF17,
PPP1R13B, SLC7A2, GABBR1, FGF13, CACNA2D1, ROCK1, PKD1L1, ST6GAL2, VPS41, TNRC18, EZH2, PAFAH1B3, WDR76, PHTF1, TMEM60, CCDC88C, NUMBL, NRIP1, HHATL, CDK8, CBFA2T3, DOK5, GIGYF2, CHMP2B, SNAP91,
SREBF1, YY1, GPNMB, P2RY13, IK, HTRA1, CHST2, ZSWIM4, GPR6, FAM81A, NUDT15, KCNK5, TRIM36, LY75, GALNT2, ADAM22, PPP2CA, BLOC1S2, ACAA2, RAB3GAP1, ZSWIM3, ZBTB41, LNX1, ENSG00000250644, CLCN3,
RAB3IP, ABCA5, MICAL3, MAPK8IP3, LRP6, PTPRR, STXBP6, DDX39B, BLTP1, FZD4, GANC, FCF1, RNF180, MYO1C, CACNG4, ENSG00000283201, KIF26B, TGFA, LBR, POLDIP3, DNAH7, ENSG00000251357, ENSG00000289503, PRMT6, VXN,
FAM168A, RWDD4, PI15, UNC50, EPB41L4A, STRN, SNPH, SELENOP, INTS14, WNK2, SOAT1, KCNQ3, SIDT2, ZNF641, EDC4, EPHB4, UNC80, RAP2A, PTP4A3, TMEM181, HMGB3, CERS6, ATAD5, DPAGT1, SYNPR,
CBX1, STK36, PWP1, ENSG00000289695, INSIG2, MTFR1L, ARMCX3, NLGN3, PHF20, HTR3B, SMKR1, ZNF510, CDK16, RASGRF1, PSMD5, ATP8A1, ZNF449, IFNAR1, CEP290, TMEM147, ACP3, SAMD4A, MYO5B, ZFP28, ADGRL3,
LUZP1, PCIF1, UQCC1, TBC1D1, ENSG00000267228, CDK14, SLC2A3, PPIF, TSEN34, DLG3, TSC1, KIFAP3, NRARP, CASZ1, ST6GALNAC3, YY1AP1, NEIL2, BCAS3, MAD2L1BP, USP5, VSTM2B, MTSS1, ENSG00000263809, ILKAP, PRKAB1,
TPM3, RDH11, LIG3, RIPOR2, SGIP1, GLRA2, TOPORS, C1QL3, TMEM62, ZC3H15, CIAO2B, NME1-NME2, CBFA2T2, PCDHB13, NKD1, SLC6A1, RPL8, CXXC4, DTX1, ZFPM1, TBC1D14, KDM5A, ATN1, ENSG00000249967, ATRN,
TXNDC5, OAF, TSNAX-DISC1, SALL2, ACVR1C, SERPINB6, ZNF804A, HSPBAP1, EXOC6, SLC10A7, SAMHD1, SCG3, SPTBN2, PRXL2C, DCLK2, RSPRY1, RAB3B, DPYSL3, C7orf25, LNPEP, TIAM2, LY6G5C, SLC12A5, CYTH2, KHDRBS3,
AFG2A, LMAN2L, NAV1, OLIG2, CNTNAP4, ENSG00000269693, TDRD3, ACER2, POU5F2, MPP2, RPAP1, RAB11B, TXNDC11, FXYD6, SHISA9, TTN, CSMD1, HPCAL1, ZNRF3, PPM1L, WWP1, STOX1, CIZ1, VPS26B, KCNH5,
TUBGCP4, PGAP3, TASOR2, PGRMC1, ANKRD40, CDH13, ESYT2, CALY, CYTH3, ADGRA1, PEX13, SEC62, SCAPER, CCNK, ABCC4, ABI1, SRPRB, RASD2, ASH1L, CADM4, PAIP2B, PDGFRB, IGSF3, ARHGAP18, RRP15,
EFHD2, LARP6, RBM22, IDE, FBXW8, NLE1, IFFO1, ARB2A, CCDC92B, SLC9A6, DAGLA, AFF2, TXNDC9, ENSG00000264324, CCDC68, TSHZ1, TRIP12, TIMM9, UXT, DEGS1, ITIH5, IER3IP1, BCL6, UNC5B, FLYWCH2,
ETFA, NOS1, AGL, LIPE, TAF1, MAG, B4GAT1, SCD, DOCK1, CARM1, ADAM10, RYR2, TIMMDC1, HS6ST3, B2M, SERGEF, PRMT1, DYNLT5, CHST1, PEG3, ZSWIM9, DVL1, THSD7B, TOX4, UTP18,
ALMS1, SDCBP, RADX, GATC, MPZL2, KIAA0408, SLC20A1, TIAM1, ACVR1, PDLIM1, TMEM132B, BHLHE22, MMAA, CAMKK2, ENSG00000271741, ENDOG, PPP4R4, DISP1, QARS1, ANKRD28, SYDE2, SEC22A, DACT1, NDUFA6, PTCH1,
ILRUN, NDUFS8, MRI1, RBM3, COL1A1, CPSF6, SAFB, DPP10, ACSL6, PFDN1, RBM15, PCP4, ZNF322, MLLT11, MARK2, PREB, VCPIP1, CLEC4E, ENSG00000270149, ZNF460, SLC27A1, SAP30L, CHGB, EML6, RIPK4,
RNF20, UGGT2, ENSG00000288591, FN3K, VIP, MAT2B, MAN1A2, PPP1R8, GTF3C2, AMZ2, PLEKHA2, NECAB1, KCNH1, UNC79, TGFBRAP1, TRMT5, P4HA1, MYT1, NAALADL2, ATP2B2, CACNA1E, EMX1, PTPRD, YBX1, RNF19B,
C1orf216, LRRN3, ARID3B, PRRX1, LRRC49, EIF5A2, ENSG00000289694, GTF2A2, ZNF160, UBA1, RNF123, CACNG3, HERC2, CNPY4, CCNE2, EXOC5, STIL, RSU1, COX7B, KCNAB2, CARNMT1, C1GALT1C1, TENT4B, PSMD8, YPEL1,
ABCB6, NUDT21, PRKAR1B, FMNL2, HLF, ATAD3A, SPRN, CACUL1, RALGPS2, LMF2, LRP4, ARHGEF7, LYRM7, AGPAT2, LYNX1, SLK, PGAM5, RNF13, TRIM71, ZNF257, DCTN6, ITGB5, URB1, PRRT1, GRM1,
NTRK3, GMCL1, ENSG00000260836, ENSG00000269711, ENSG00000285708, KDM7A, C1orf21, PCDHGA2, RREB1, PSRC1, NR4A2, KANK1, CEP76, PSMA4, GRIA4, ZNF385B, ADAMTSL3, TRPC4AP, PCGF5, TTBK1, GSTM3, EML2, DBN1, GABRG2, PAAF1,
HIPK3, ZMYM5, HPCA, C4B, ITPK1, SEPTIN10, USP9Y, ZNF521, CDCA7, GABRA2, ITPRIP, ENO2, ARFIP1, UNC13B, BCAT1, KPNA1, NUDT3, MYLK, UQCRC2, AATF, KCNJ3, ZNF607, ATP2C1, ELAVL1, CDON,
MIA2, KCNRG, TMEM225B, DAB2IP, SETD3, GALNT15, EBAG9, SMS, PRRC2B, GSPT2, RUSC2, PLEKHG2, CCPG1, AP5B1, IKBKG, LIN7A, PCDHGB6, MGAT2, ADAMTS9, ENSG00000285991, BICRAL, ANKRD34A, USP35, PICK1, EPN1,
SENP7, IHO1, LMO3, POU6F2, KCNJ10, MBD1, THSD7A, LRP1B, ZFHX4, BORCS7-ASMT, ADAT1, DOLPP1, PLXNB3, ZC3H6, EOMES, RAB33A, FBXO22, TLR3, CECR2, VAT1, PCDHA13, CPLANE1, MAPKAP1, LGMN, RHOU,
ENSG00000203546, PDXDC1, LETMD1, MARK3, TP53BP2, SRGAP2, ZNF302, CFAP298, ENSG00000288550, CHKA, TMEM129, ELP1, CDIN1, MFAP1, EFNB2, PITPNB, B4GALNT1, KCNK1, ZNF808, AGTPBP1, BCAN, E2F7, ADGRB2, PCSK2, AHI1,
HACE1, PYGB, KAT2B, HSCB, RMI1, RTN4RL2, EEA1, GLRA3, PDHA1, CALN1, RXRA, DLX1, MARK1, RIOK3, NTM, KIRREL2, ASPM, TRAF6, PDXP, FKBP7, ALDH1L1, PDE7B, HK1, HNRNPM, LRCH2,
LMNA, NUDCD3, RARB, ZNF654, RNF113A, ZNF337, INPP1, FMNL1, ZNF737, PIN1, TBCK, RGMA, NELL1, RANGAP1, ADCYAP1R1, LRRC3B, SGSM2, PITRM1, RARA, TLE1, NELL2, CACNA1A, PAK5, KIAA0319L, GPR179,
SLC48A1, H4C9, AKIRIN2, KCNV1, PAWR, POU3F3, LCORL, FAM204A, NEK4, RAPGEF5, CDK12, GRID2, SNIP1, CAMK2N1, ENSG00000284820, PRKCSH, TUBGCP5, ASB3, BRSK2, ZEB2, NFIX, RRAGB, BOD1, JAGN1, TNFSF4,
TBCC, RASL12, COX6A1, PON3, INTS15, UBE3B, TYROBP, ARMCX5, SLC39A9, RFX5, MON2, ELAVL3, RPS3, RET, FLI1, EPB41L1, FAXC, SLC9A8, MPHOSPH9, ANKRD13A, PCDHGA11, TNXB, WRN, FAM114A1, HELQ,
DNAJA3, ATRNL1, NRXN1, SOWAHA, PCDHGA4, NSG1, DGCR6, SLCO1A2, HMCN1, TTLL7, TBR1, ENSG00000256646, UBTD2, USP47, PGM1, ADAMTS8, AHCYL2, ENSG00000285635, OTOGL, LMBR1, HDLBP, GLMP, BOD1L1, TAP2, VPS50,
ADGRV1, UBE2W, ZNF189, ATP6V1B2, MCMBP, PPP3CA, PHLDB2, SLC19A2, VASP, ZFP37, TPX2, PRODH2, FSCN1, DCLRE1A, NCALD, CCDC148, GOLGA8S, SRSF11, GLS, ENSG00000258064, SLCO4A1, ENSG00000286185, SCYL1, NSA2, BRD4,
HARS2, ENSG00000241489, CSF1, H4C2, TADA2A, ARAP2, YAF2, JADE1, FBRSL1, PLCH1, NFIA, ENSG00000281938, NKRF, CPSF7, CRACD, CLIC5, ST8SIA3, LIX1L, UBALD1, WBP2, PJA1, IGF1, MTCH1, FGFR1, SCMH1,
NDUFAF4, TMEM128, CABP1, DNAJA2, CENPT, COQ9, PREPL, SRP14, PDE2A, SNX3, CEP89, PCDHA2, C4A, XKR7, FOXN2, MIF, CEP128, MSL2, MRPL41, TRIM33, CNPPD1, GXYLT1, PIAS2, SPG11, PDGFC,
NUDCD2, DIAPH2, THAP2, MYORG, NCOR1, ANPEP, C4orf46, USP12, DEAF1, AIMP1, SLC35A3, HNRNPR, MTA3, RHNO1, CLIP2, CAPN2, PRR15, GRK3, TENM3, HNRNPA0, RBBP6, NARF, CYP1B1, COQ7, DUS2,
RPL26, ZNF615, WDR44, MYL9, KLF7, ELFN1, KDSR, C14orf132, KIZ, RIN2, ZNF304, TMC6, TIMELESS, WASHC4, CDH10, RFT1, PTHLH, RBM14, WDR26, JAZF1, ZNF765, STARD7, RNF141, APCDD1, RPS3A,
FLRT2, ALPL, IL33R, ENSG00000289720, EVL, KCTD17, TKFC, CSMD2, PCDH1, MARCHF8, ZNF618, SP4, KRT222, MYL12A, CSNK2B, SCOC, EXOC6B, ANKDD1A, PGAP4, C1orf56, SGMS2, DCUN1D1, NPTX2, FKBP8, FLNB,
LRP2, NKX6-1, TMEM161A, ZMYM3, GABRB3, SPG21, ZMAT3, RCBTB2, EIF5B, DPY19L2, GPR173, GGT1, DUSP1, MXRA5, CTIF, SYT11, MCM6, SDCCAG8, MNAT1, PLEKHG3, HIVEP3, NAB1, PDHX, CTR9, GPD1L,
ERMARD, VAMP4, ORC6, PELI2, ITPR1, KCNMB4, MRPS33, ZFPL1, STOML1, DZIP3, PALS2, ASL, ENSG00000250349, C6orf62, SNRPG, FAM53B, TMEM185A, TSLIG3B, GPRASP3, AEBP1, KCNC1, RUBCN, HTR2A, PTBP3, SYNPO,
MAP1LC3B, ENSG00000290315, VWA2, GALNT1, CAPN5, RGS6, CD276, NPHP3, MMS19, CSK, NDUFV2, AMIGO1, NLGN4Y, CD53, RMND5A, SH3BGRL2, NR2E1, PRR36, NBPF19, TIMP2, FBXL18, INTS11, TRIM68, ZDHHC12, CP,
CEP78, NR2F1, TOX3, LHFPL6, TRIM25, CLASP1, NRP1, TTC17, ICE1, SRP68, BTBD8, TXNIP, ZFAND3, MT2A, CELF5, FREM3, CHDH, RAB31, NDRG4, NXT2, ATP11C, SLC12A4, DCBLD2, CDK5RAP3, HHAT,
MTX2, BRK1, ZHX3, ENSG00000284057, KLHDC2, BEND6, DYSF, TCEAL7, TBC1D12, KCNJ12, ANAPC2, PNMA5, TYW5, RNF152, MLLT3, ELAPOR1, HADHA, NOMO3, LOXL2, SH3RF1, SLC6A15, OSBPL6, ACOX1, DNA2, SFI1,
TRPC4, PSMA1, WDR75, DCX, OLFML2A, TUBA4B, TBC1D25, PCDHGA6, PPDPF, PTCHD4, ENSG00000285542, TPK1, RPL14, ENSG00000256500, ASXL3, INTS1, SULF1, PRDM12, RGS3, SYT5, FAM171B, NSMF, RPAP2, PCDHGC3, ZNF841,
THAP3, MTMR10, TCTN1, ANKRD63, FST, ARV1, EMP2, ELN, EIF2AK1, LCLAT1, CLPP, RMP24, RNF169, TFEB, IQCB1, ARL8B, MAN1A1, UBE2L3, LYSMD3, SLC16A7, WDSUB1, ENSG00000255835, SHE, NOXA1, FBXO42,
MED16, GM2A, JAKMIP2, MRM2, RIC3, NKAIN2, RGS2, ANKLE2, NEGR1, CTDSP2, ADIRF, ENTREP3, SGPP2, RRP1B, ITPR3, SC5D, CEP43, OPCML, ZPR1, ENSG00000286001, ENSG00000283761, RABAC1, RAB11FIP4, CSPG4, BHLHE41,
N4BP2, SRGAP3, TRAPPC9, NDUFAF8, TUBE1, NOL9, EOGT, PLCD1, LOC128092246, CPA1, PTPRZ1, EIF4E3, ATXN7L3, PMP2, POLG2, KCNT2, VGF, COL4A2, FAAH, SLC35F1, ERBB2, SSBP3, UBXN4, KCND3, SOX10,
TLCD4, ADD2, NMNAT2, CAPN7, CUX2, SYTL4, REPS2, CELSR1, RPL13A, TAF5, KLF12, SLC25A11, GGT5, SEH1L, ATP8A2, POLDIP2, MOBP, MPG, PDIA3, GATA2, DCUN1D5, LAMP3, NOB1, MAL, RBM10,
ENSG00000261732, IKBKB, SIK2, FMO2, STAM2, DCAF15, H4C5, RAB30, TESPA1, PUF60, PPP1R3B, TCTN3, EEF1A2, RANBP10, ERCC6, CEP85, LAMA4, SGPP1, SH3BGRL, ABLIM2, TNS2, PKNOX1, PITPNC1, PNO1, SCARF2,
GCH1, HEG1, BRAF, ENPP2, TWF1, SEC14L5, BCAS2, ENSG00000277971, PNPLA6, ORMDL1, ZNF471, SRI, ENSG00000285897, ATP6V0A1, KHK, SCAF11, ACE, PCDHA5, RNF185, HSPD1, PIK3R3, RPS17, EXOC4, KCNIP4, PCDH19,
ADAMTS19, ENSG00000197991, NSUN2, RAD51, KLHL41, NUDT11, IFNLR1, PAQR5, EPC2, HECW1, CD44, GNPDA1, PECR, TSN, LRRN2, RYR1, TMEM135, CLCN4, HDAC1, ACP1, TULP4, TMEFF1, RASSF8, SLIT3, SH3KBP1,
ENSG00000285942, COPS8, ARL6IP6, ZNF280D, MT-CO3, FBXO9, GSDME, TMED7-TICAM2, AADAT, RAB2A, FPR1, SMIM48, ANKRD46, ZNF436, FN1, MSH2, LRRCC1, NADSYN1, ZNF227, ZNF574, EHBP1, IGFBPL1, ENDOD1, ESF1, TJP1,
ENSG00000285130, ENSG00000267059, COQ5, PDS5B, TUT4, COG4, AQP4, CKAP2, BRI3BP, USP4, PPP2CB, TAF9B, RIMKLB, SMNDC1, EHD2, LANCL1, PROX1, FBXO7, TMED9, STOM, ZNF275, LMLN, ZNF570, APPL2, USP19,
CHPT1, ARPIN-AP3S2, SLC25A29, PCGF2, PARM1, HMG20A, RPL17, ZCCHC7, SLC1A1, TRMT11, SDR39U1, ENSG00000263020, FXYD7, LATS1, ECI2, FRMD8, CCND3, LDB3, GNAL, ICAM2, RBPMS, CORO7, THRB, AQR, PIP5K1C,
TMEM131L, TAF4, DOK6, RCAN2, FAM171A2, SERPINE2, ARNT, PPP1R3E, RPRM, SLC38A5, PPM1E, TADA2B, PTPN3, ANKRD44, PTP4A2, DEK, MAP2, ELMOD1, RAB40B, AXL, SIRPA, GDA, RPS10, MCHR2, NID1,
MYO6, HSPA1A, TTYH2, HES1, GPR155, RABEP1, CTSS, TPP2, ODF2, ARRDC1, NDUFB11, CACNA1B, SCAF4, PSMB6, UBE2E1, ASB2, PEA15, CPEB2, LARP1B, PHACTR1, PLAUR, SFRP1, ALK, USP34, RCHY1,
FLOT2, PRSS16, FUT9, ANGEL2, EFCAB11, BCL9L, PER2, NCK1, ENSG00000266953, POMGNT2, EIF2B2, UST, OPRL1, CTNNAL1, ATG7, ENSG00000288674, USP7, ABCB1, RTRAF, SLC40A1, FH, CSGALNACT1, TATDN3, GALNT4, ZNF365,
PAQR7, DPY19L1, TTC14, MICOS10, MICU3, RIOX1, PAQR6, NARS2, CTDNEP1, GFOD2, BCAS1, XPOT, MFSD2A, CARMIL1, FAM43A, HYAL3, RNF150, SLC3A2, TAGLN3, EPOP, TMT1A, ANO4, MED7, TIFA, EDEM3,
SEMA4F, BAHCC1, TCAF1, ALPK1, MRPL47, MAGEE1, IGSF11, TNRC6C, ZNF619, ADGRF5, CNTNAP5, WIPI1, PCDHGB5, OSBPL2, SIK3, SCIN, GTF2IRD1, F13A1, PDIK1L, RALGAPA1, PTPRG, SEC61A2, SHROOM4, AGO4, ZNF579,
RELN, LY75-CD302, SPRING1, FAM234A, SULT4A1, ABHD6, GMEB2, TICRR, ENSG00000267561, APBA3, ENSG00000264058, MTCL3, LSM7, MAPK8IP2, HNRNPH2, NBR1, HSD11B1L, TSLIG3C, RNF40, TRUB2, RNF227, DCC, PRDX2, EOLA1, BAIAP2,
CACNA2D3, SOX9, SNAPC1, DLGAP4, TBC1D13, PDE1A, DDX3Y, NECTIN2, SLC4A10, BTRC, ACOT11, LRIG1, DUSP26, MATCAP2, SLC9A9, CCNA1, H4C12, BAZ2B, WHRN, HSF1, PLPPR4, ENSG00000288721, TMEM278, CBR1, RNF5,
CHID1, CHRM3, MGAT5B, BCL11B, JUN, ASPNAT, TECPR2, FLVCR1, CSRP2, KSR2, S100PBP, DCUN1D2, RYR3, EPS15, ZNF30, MYPOP, SETDB1, USP15, CIDEA, RPL13, KCNH2, DNAJC24, RHEBL1, CYP4V2, NCBP2AS2,
NCEH1, KRT18, PIGU, FDPS, ANAPC7, SPAST, RASIP1, XPO5, MPHOSPH8, DOCK5, ZFAND2B, HSPA1L, UQCR10, MAP6, KIT, SCRIB, ABCA6, AKAP8L, UBE2E2, ORC5, SLC7A14, CLSTN2, WDR5, ULK2, UBE2D3,
CUTA, CGNL1, KRR1, LDB1, PGM2, PCYOX1L, SMARCB1, ANKZF1, KBTBD3, GRIK3, KCNT1, RSAD1, RESF1, EIF3A, SLC15A3, PLXNC1, B4GALT4, PCDHA12, PCDHA9, ERO1A, MID2, ETAA1, GOLGA7B, EEF1A1, SEC61G,
ARID4A, ZNF671, ATP6V1C1, SCPEP1, PCDHA8, UBE4B, ARHGEF26, TBCB, CEL, MOSPD1, DHCR7, PPME1, CKAP2L, ATR, ALKBH3, COL6A3, CREM, ARMC1, MAP4K5, VPS37B, SLC25A37, ZNF260, PLP1, RAP1GDS1, C1QTNF1,
NEFH, GJA1, SUN1, NAPB, SLC45A3, NDNF, LRP11, DUSP28, KTN1, BCL11A, ATP6V1E1, RPS20, WDR11, ZDHHC23, TRPM7, NOTCH2NLC, ADCY1, MICALL1, KCNA3, PAPLN, WNT10B, HNRNPUL2-BSCL2, FDX1, DBNDD2, WDR45,
TXNDC16, GASK1B, NSUN4, TMEM54, DOCK4, CAMK2D, FAM229B, ACTN4, TFG, ESR2, ENSG00000244255, PRELP, MINAR1, DPY19L4, ENSG00000285000, BSN, CLHC1, ENSG00000288520, GSKIP, EMC2, DELE1, ACLY, FUS, FAM13C, CD151,
PRTN3, ALDH1L2, CA2, EFNA5, DGKD, FBXO25, NXPE3, PTGR1, PPIP5K1, NEMF, FASTKD2, L3MBTL2, OGN, H4C11, NT5C1A, ENSG00000283321, ATXN7, CHEK2, HAGH, MAST4, ZNF468, PELP1, NDN, TNPO1, GALNT3,
SLC7A4, VANGL2, PCDHAC1, ZNF341, CHRDL1, TTC3, TERF2IP, MACROD2, FRAS1, PTPMT1, PSMD11, ACVR2B, NAP1L5, LONP2, CHGA, DHX37, LSM4, UBOX5, LAMTOR3, QSOX1, SLC9A7, ATRX, PPFIA2, PLS3, SSTR1,
RSPH3, TUBB4A, NFASC, CHADL, IFT140, PMEPA1, ATP1A3, WDR91, ZNF335, ENSG00000249319, TMLHE, ALKBH8, CABP7, SS18L1, AJAP1, CRACDL, RFX3, RAB36, ONECUT2, IRS2, STXBP3, RPH3A, FEN1, CDH8, REG1B,
ENSG00000258466, CD200, MMUT, HSP90AB1, SART3, SEMA6A, DAPK3, KDR, ATP6V0D1, VWC2, PDCD6IP, KCNN2, OBSCN, PNMA3, COL4A1, NFYB, RARS1, ARID1A, TIPE1, MOG, RAB14, AMOTL1, ARHGAP44, GCN1, TRMU,
RAD23B, MZT2B, SARS1, GLT8D1, KRIT1, MARCHF4, ENSG00000261147, WDR24, SYNPO2, SEC63, PRKAA2, ZNF527, SLC6A11, CSTF2, CEP55, SLC12A6, NAPRT, ABCG4, URM1, NMT1, CHMP1B, ZDHHC2, ADGRL1, EVA1C, FAF1,
PTK2, SCFD2, NCAM2, ABCA3, FBXO15, MINPP1, CORO1A, PPP1R2, TBCEL, TRO, ROBO2, MIMS2, AHRR, FBXL4, HIP1, RIMS3, SLIT1, HNRNPLL, ENSG00000255339, CMSS1, DRAP1, WIF1, ITPKC, ZNF10, SF3A3,
NDST3, LRRN1, EMD, TGFB2, NTN4, TMEM250, NAA15, PSMC3, PSAP, EIF1AX, HMGXB3, PCDHGA3, TM7SF2, PHF21A, DNAH10, ARFGEF3, RGS4, MYRF, DHX32, TSNAX, LAMC3, KRABD3, PPIG, ZNF622, RNF228,
SEMA3G, RNMT, SENP1, ANKMY2, TENM2, CDH4, CUL5, ENSG00000287694, P4HB, PAPPA, SLC41A2, DDX41, LRRTM3, ELOVL5, ZDBF2, TCERG1, SLC30A9, SEC24B, CNN2, COL14A1, EIF2S3B, CHTF18, ZNF326, EIF3H, SIPA1L3,
DGLUCY, TMEM263, STUM, RAB27B, SFXN3, THRAP3, PCDHGA9, ZDHHC13, TFIP11, IDH1, ARHGAP11A, ETS1, TMX2-CTNND1, STXBP1, DTNA, SHROOM2, PICALM, ITGAV, RPS10-NUDT3, BACE2, ALPK3, TRIM62, TSC2, ZC2HC1A, KAT8,
CSRP1, GJB6, IMP4, SPECC1L, SEPTIN8, CTNNA3, ARL13B, SLITRK5, CCNB1IP1, BDP1, COL5A2, SRRD, VPS35L, MAF1, PRXL2A, RBMXL1, ZSCAN25, SMURF2, TMED7, LONP1, KAZN, C2CD4A, TMEM97, SLC11A2, MTURN,
IGFBP6, SRPRA, GOLIM4, PCSK1, TSPAN15, BMP6, GOLM1, GALNT16, KDM2B, ANP32A, TF, PITPNM1, GPR3, TRIM45, MYL12B, CBLB, ACSS2, PPFIA3, CACNG7, CAVIN2, IL17RA, RAB34, GORASP2, RANBP17, EFHD1,
ENSG00000285625, DYNLRB1, RNF144A, PARVA, FOXC2, R3HDM2, FABP3, LAMTOR5, CHD3, CIRBP, C5orf22, MS4A7, FGF12, LRP12, TAF1C, ZNF512, SASH1, TPPP, MRFAP1, DGKH, ATAD2B, NAPG, R3HDM1, TSLIG3A, CELF4,
ENSG00000256349, PRPF3, GMPS, ERCC4, SLC17A5, GRIA3, OLFM2, PPP2R3A, CCSER2, ADAM32, CSNK2A1, PPP6R1, HCN2, ANTXR1, KHDC4, CPNE3, PGBD1, HACD2, ARHGAP39, TLR7, TMEM184B, LIPA, NEURL1, TIMM23, TPD52L2,
MTR, FASTKD4, GULP1, ENSG00000267740, KCNQ2, CNTNAP2, PIK3CA, GNAZ, PAPSS2, STIM1, ZNF414, SORL1, KRAS, FAM217B, SLC7A3, EXD3, SPIRE1, NSDHL, GRIN2B, FASTKD1, LMBRD2, CPAP, COL8A1, ZNF84, SMC6,
DHX38, SPATA2L, CWF19L1, RBM24, P4HTM, NSF, CYYR1, CDS1, GTF2H2C, NAAA, ZMYM4, DUSP15, ZNF710, GNB2, ZNF441, KCND2, FAM220A, TNS1, GPR162, COLGALT2, FXN, GAS1, POC5, FMN1, AKT1,
ZBTB38, CLINT1, TPMT, APBA1, B3GAT3, TMEM63A, COPB1, RNF41, ZW10, PHKG1, HTR5A, DGKI, ARHGAP26, ENSG00000259529, ENSG00000285779, LARGE1, TMEM237, PDCD5, MUC20, CEP126, IDI1, PDE10A, TBC1D24, ZDHHC21, DTD1,
CCDC77, CHRM1, VAC14, TP53INP2, SPON1, FUBP3, NBPF26, IGHMBP2, PELI3, FAM3C, PPTC7, KCNQ5, SLC35F6, CENPC, ENSG00000250264, OPALIN, CYP2U1, AKAP6, SEZ6L2, MEA1, ATP1B1, RABGAP1L, SOCS6, KDM5C, PDE4A,
CEP170B, FAM161A, ARL6IP5, RNF26, RUNX1T1, PGM3, SLCO3A1, NCBP1, RGS5, SEL1L, MAP2K4, STRAP, SELENOK, GRIN2A, CARNS1, MORC2, TBL1X, UBR3, TCP11L2, ARHGAP11A-SCG5, SPRYD7, C9orf72, BAZ1B, IDH3B, ZNF532,
PRPF38A, SPRY4, NIPA2, CRCP, HERC3, ENAH, APH1B, ERLEC1, STX12, CEP70, HNRNPDL, LYRM4, DUS4L, PSMB4, TVP23A, USP1, PLSCR1, TRPC5, OSBPL3, LRRC4B, ADGRB1, SLITRK4, AHCYL1, UBE2O, DLGAP2,
KIAA1217, NKAP, ASTN1, APOO, TBL1XR1, ZDHHC22, IL1RAPL1, CCZ1, CDKN2AIP, ITGA8, TFPI2, SH3BP4, PTGDS, PCDH20, JAG2, RGCC, SCN4B, STAU1, PYURF, ILDR2, FAM216A, B3GALT1, TMEM63B, ZNF706, KCNS1,
GART, FOCAD, SLC5A4, KLF8, ME2, SEC14L1, SLC26A4, FRMPD1, RPS6KB1, STAB1, CHST11, UXS1, CDR2L, SRD5A1, POU3F2, ZNF233, ARPC4, ZNF610, LTN1, CHRM2, MIS18BP1, FAM131B, ZNF254, CNN1, GPR85,
RBFOX2, TRPC1, NRCAM, CCDC136, TIRAP, MPP3, GPATCH2L, ZCCHC14, MASTL, NFXL1, UBE2QL1, S100A6, ZBTB12, PRKN, ATP5PF, HSD17B10, STON2, SLC45A1, NCLN, SOS2, LRFN1, ENSG00000289027, CEP250, NIBAN2, RBFOX1,
PLOD3, CCZ1B, YEATS2, EFNB3, PLPPR5, PAIP1, ACADSB, EIF4E, CDH22, ENSG00000284989, COQ6, EMC1, UBE4A, HYKK, SLC27A4, STX1A, ENSG00000144785, SELENOT, WSCD2, BHLHE40, RNF126, ENSG00000285827, NDRG3, FSTL5, MAGI2,
THEM6, PTBP2, TAS2R46, SLITRK1, KCNJ9, GRID1, CISH, PTPN13, SH3GL3, ARPP21, PHF8, EBF3, LRRC36, MSH3, SHANK1, RETREG1, DHX8, PPIL4, FLRT1, INPP5D, NDRG2, GPR150, INF2, KNDC1, MANSC1,
ZFAT, PIKFYVE, NWD2, RASSF2, DRAM2, EGR4, DAAM1, FBXL16, ATP6AP1, RTF1, PIK3R1, SLC44A2, RALYL, GMIP, ENSG00000272647, SUGT1, LTB4R2, ITGA1, OSBPL1A, SPAG9, XPNPEP1, PTDSS1, BCKDHB, CFAP91, IST1,
ICAM1, NEUROD6, TIMCC, WDR17, PCLO, MON1A, ASPHD1, SUPT5H, GP2, PIGT, PRICKLE2, SHROOM3, YPEL5, GLB1L3, STT3B, KLHL36, LGALS8, NUCB1, RAB9B, GJD2, EOLA2, PEX26, RFX7, MRPS34, CDK6,
ENSG00000282034, DNAJC27, CXCL8, TXLNG, TTR, GNAO1, NKX6-3, CIART, GPSM2, SPATA13, IPO9, OS9, PTPRT, BLTP3A, PHF2, VPS53, ERCC1, ENSG00000266302, YME1L1, CUL3, SF3A1, SCML1, SIRT7, PRDM10, ERCC3,
OSTM1, GRM3, CASP9, SOX5, EGR3, GLRB, ADAM23, CEP104, ZBED8, PTPRK, BEX4, FBXO16, DLG4, COL18A1, APOL6, ACAP2, C1QC, MON1B, CYTH1, AMER2, FAM234B, CGRRF1, TMX4, INPP5A, PHB2,
GRIA2, MMRN2, RASSF1, LRFN5, U2AF2, HOOK1, WNT2B, GOLM2, USP20, EPB41L4B, CNTN1, DENR, NEURL1B, NACAD, CDH6, GALR1, PNPLA4, NIPAL2, RPS6KA3, DMTN, TRIM44, ST13, ACTN2, COPE, SURF4,
KDM4A, CAMKK1, QKI, SLC8A2, RBBP4, ERP44, LRRC41, XAB2, RSPO2, TACC2, ZNF865, NLRP1, PTTG1IP, AC025283.2, STRBP, DAAM2, ANGEL1, KCNK12, RTL6, UBE2N, SLC6A12, KLHDC9, MATR3, CDH1, ENSG00000285816,
EIF2AK3, KLHL26, TARS2, SNX24, DIPK1B, PARVB, MCU, AIFM3, PIGW, PTPRE, PANX2, AGRN, ARID2, SCAP, MAGEH1, PRIM2, HSPG2, DGKB, JOSD1, DNAAF4, GREM1, LGALS3BP, CDKL5, SREK1IP1, UBP1,
TRIM23, REL, SYS1-DBNDD2, PTGS1, SNAP29, NRDC, DDN, TBC1D10B, FGFR1OP2, RPL32, ALG3, MAML2, GNA12, SECISBP2, HUS1, ZNF585A, ITPKB, EPHB2, SLC43A2, PLXNA3, FGF14, USP14, FBN1, GCFC2, COL24A1,
MBTPS1, ZP3, RAD17, ME1, TMEM245, RXRB, H2AZ2, KATNBL1, CPNE6, USP45, INSR, PPARD, GNB1, TSPAN33, PHKA1, STARD3NL, ARL5B, CCDC186, LDHA, AHNAK2, GPRASP2, DTD2, SLC8A1, INTS7, TMEM151A,
TMEM38A, ADK, TOP1, SPI1, RCAN3, USP27X, PRKACA, TADA1, NOTCH2NLR, SLC25A17, CYP51A1, PTK2B, PSMB2, EPS8, CD40, MAGEF1, MALT1, SDHB, AKAP13, SMPD3, SLA, P2RX7, GLIS3, TLCD5, ZSCAN32,
CDCA3, ADGRB3, AHDC1, ZNF236, DDB1, ZNF143, GAK, CPVL, MEGF8, RASGRP2, FAM193A, MAP4K3, ENSG00000260342, ERI3, ABLIM3, C9orf78, CAPS2, DNAJC25, IL1RAP, CEP68, AGPAT4, RTN4IP1, HSPA1B, KIF13A, VPS11

microRNA: hsa-miR-18b-5p
